hsa-miR-17-5p
Homo sapiens, ENCORI (starBase), predicted sites supported by Argonaute CLIP-seq

Targets (2579):
AAK1, AAMP, AASDHPPT, ABCA1, ABCC5, ABCE1, ABHD14B, ABHD2, ABHD5, ABI2, ABL1, ABL2, ABT1, AC012184.2, AC015813.2, AC026464.6, AC087721.2, AC093884.1, AC118553.2, AC124312.1, AC244197.3, ACADM, ACADSB, ACAP2, ACBD5,
ACD, ACER3, ACIN1, ACOX1, ACP1, ACSL4, ACTR1A, ACTR2, ACVR1B, ACVR2B, ACVRL1, ADAM10, ADAM19, ADAM9, ADAMTS1, ADAMTS5, ADAR, ADARB1, ADAT2, ADD1, ADGRD1, ADGRF5, ADGRL2, ADI1, ADIPOR1,
ADIPOR2, ADO, AEBP2, AEN, AFF1, AFF3, AFF4, AFG2A, AFP, AGFG1, AGFG2, AGO1, AGO2, AGPAT3, AGTPBP1, AHCTF1, AHCYL2, AHNAK, AHRR, AIDA, AKAP11, AKAP5, AKAP9, AKIRIN1, AKR7A2,
AKT3, AKTIP, AL035461.3, AL121758.1, AL135905.2, AL139300.1, AL163636.1, AL445685.3, ALDH1A3, ALG13, ALG2, ALG6, ALPK3, ALPP, AMD1, AMMECR1, AMPD2, AMPD3, ANAPC11, ANGEL2, ANKFY1, ANKH, ANKIB1, ANKRA2, ANKRD1,
ANKRD11, ANKRD12, ANKRD13C, ANKRD17, ANKRD29, ANKRD33B, ANKRD34A, ANKRD40, ANKRD52, ANKRD9, ANKS1A, ANLN, ANO5, ANO6, ANXA2, AP001273.2, AP001931.2, AP002990.1, AP1G1, AP1S1, AP1S2, AP1S3, AP2B1, AP3D1, AP4S1,
AP5B1, AP5M1, AP5S1, APBB2, APBB3, APCDD1, APEX2, API5, APLN, APOOL, APP, APPBP2, APPL1, AQP3, AQP4, ARCN1, AREL1, ARF1, ARF5, ARF6, ARFGEF3, ARHGAP1, ARHGAP12, ARHGAP18, ARHGAP29,
ARHGAP35, ARHGAP42, ARHGAP5, ARHGEF11, ARHGEF18, ARHGEF3, ARID4A, ARID4B, ARIH2, ARL1, ARL13B, ARL4A, ARL4C, ARL5A, ARL6IP5, ARL8A, ARLN, ARMC8, ARMCX1, ARMH3, ARNT2, ARPP19, ARRDC1, ARSB, ARSJ,
ASB1, ASB7, ASF1A, ASPH, ASXL2, ATAD2, ATAD2B, ATE1, ATF2, ATF5, ATF6, ATG101, ATG12, ATG14, ATG16L1, ATG2A, ATG2B, ATL3, ATP11A, ATP13A3, ATP1B1, ATP1B3, ATP2A2, ATP2B1, ATP2B2,
ATP2B4, ATP6V0B, ATP6V0E1, ATP6V1B2, ATP6V1D, ATP6V1G1, ATP8B1, ATPAF1, ATRAID, ATXN1, ATXN1L, ATXN7, AVL9, AXL, AZIN1, B2M, B4GAT1, BACH1, BAG1, BAHD1, BAMBI, BAZ2A, BBIP1, BBX, BCAS2,
BCAT1, BCL10, BCL11B, BCL2L1, BCL2L11, BCL2L2, BCL7B, BCL9L, BCLAF1, BCOR, BECN1, BET1, BFAR, BHLHE41, BICD2, BID, BLNK, BLOC1S5-TXNDC5, BMAL2, BMP2, BMP2K, BMP6, BMPR2, BNC2, BNIP2,
BNIP3L, BOD1L1, BPNT2, BRD1, BRI3BP, BRMS1L, BRWD1, BSCL2, BTAF1, BTBD1, BTBD10, BTBD3, BTBD7, BTF3, BTG1, BTG2, BTG3, BTN3A1, BUB1, BUD23, BZW1, C11orf58, C11orf71, C12orf75, C18orf32,
C19orf12, C19orf47, C2CD2, C2orf69, C3orf38, C3orf52, C5orf22, C5orf24, C6orf120, C6orf141, C6orf62, C9orf40, CA12, CAAP1, CAB39, CABLES1, CACUL1, CADM2, CALCOCO2, CALD1, CALM1, CALU, CAMK2D, CAMK2N2, CAMLG,
CAMSAP2, CAMTA1, CAMTA2, CANX, CAPN15, CAPN2, CAPN7, CAPRIN1, CAPRIN2, CAPZA2, CARD8, CARHSP1, CARNMT1, CASP2, CASP3, CASP7, CASP8, CAV1, CAV2, CAVIN2, CBFB, CBL, CBR4, CBX1, CBX2,
CBX5, CBX8, CCDC137, CCDC14, CCDC186, CCDC25, CCDC50, CCDC6, CCDC71L, CCDC86, CCDC88A, CCDC93, CCN2, CCND1, CCND2, CCNE2, CCNF, CCNG2, CCNI, CCNJ, CCNT2, CCP110, CCPG1, CCS, CCSAP,
CCSER2, CCT2, CD109, CD164, CD200R1, CD274, CD2AP, CD46, CD59, CD69, CDC123, CDC23, CDC25A, CDC27, CDC37L1, CDC40, CDC42BPA, CDC42BPB, CDC42SE1, CDC42SE2, CDC50A, CDC73, CDCA4, CDCA7, CDH1,
CDIN1, CDK17, CDK2AP1, CDK2AP2, CDK6, CDK8, CDKN1A, CDS2, CDT1, CDYL2, CEBPB, CEBPD, CEBPZOS, CELF2, CELSR2, CELSR3, CEMIP, CENPF, CENPQ, CEP120, CEP164, CEP170, CEP43, CEP44, CEP57,
CEP97, CERCAM, CERK, CERS2, CERS6, CETN3, CFL2, CGA, CGNL1, CHAF1A, CHD1, CHD2, CHD4, CHD5, CHD6, CHD9, CHIC1, CHML, CHMP3, CHRAC1, CHRM2, CHST11, CHSY1, CHTOP, CHURC1,
CIAPIN1, CIB2, CIC, CIRBP, CIT, CITED2, CKAP2, CKAP4, CLASP1, CLDN11, CLDN12, CLDND1, CLIC4, CLIP4, CLOCK, CLPX, CLSTN1, CLUH, CMKLR1, CMPK1, CMTM4, CMTM6, CMTR2, CNEP1R1, CNNM4,
CNOT12, CNOT4, CNOT6, CNOT6L, CNOT7, CNOT8, CNOT9, CNR1, COA5, COG3, COG8, COIL, COL1A1, COL1A2, COL4A2, COMMD3, COMMD6, COPS8, COQ10B, COQ2, COQ7, CORO1C, COX11, COX20, COX7A2L,
CPEB2, CPEB3, CPEB4, CPNE1, CPOX, CPPED1, CPS1, CPSF2, CPSF6, CRCP, CREB1, CREB3L2, CREB5, CREBBP, CREBL2, CREBRF, CRIM1, CRK, CRLS1, CROT, CRY2, CRYBG1, CRYBG3, CSDE1, CSF1,
CSGALNACT1, CSNK1A1, CSNK1G3, CSNK2A1, CSRNP1, CSRNP3, CSTF2T, CTCF, CTDSPL, CTDSPL2, CTNNA1, CTNND1, CTSA, CTSB, CTSS, CTU2, CUL1, CUL3, CUL4B, CX3CL1, CXCL6, CXCL8, CYB561D1, CYB5B, CYB5R5,
CYBRD1, CYLD, CYP20A1, CYP26B1, CYP7B1, CYTIP, DAB2, DARS1, DAZAP2, DBN1, DBT, DCAF8, DCBLD2, DCK, DCP2, DCTN5, DCTN6, DCUN1D3, DCUN1D4, DDAH1, DDHD1, DDHD2, DDI2, DDIAS, DDOST,
DDX17, DDX19A, DDX20, DDX21, DDX3X, DDX5, DDX6, DEDD, DEF8, DEK, DENND10, DENND11, DENND1A, DENND4A, DENND5A, DENND5B, DEPDC1, DERL1, DERL2, DESI2, DFFA, DGKQ, DHCR24, DHDDS, DHTKD1,
DHX33, DICER1, DIDO1, DIP2B, DIP2C, DLC1, DMD, DMRTA2, DMWD, DMXL1, DNAJB6, DNAJB9, DNAJC10, DNAJC27, DNAJC5, DNASE2, DNM1L, DNM3, DNMT3B, DNPH1, DOCK4, DOCK5, DOCK9, DORIP1, DPH1,
DPP8, DPY19L1, DPY19L4, DPYSL2, DSEL, DSN1, DSP, DSTYK, DUSP16, DUSP2, DUSP22, DUSP3, DUSP4, DUSP6, DYM, DYNC1LI2, DYNLRB1, DYNLT1, DYRK1A, DYRK2, E2F1, E2F2, E2F3, E2F5, E2F6,
ECE1, EDA2R, EDEM1, EEA1, EEF1G, EEF2, EEF2K, EEIG1, EFCAB14, EFNA1, EFNA3, EFNB1, EFNB2, EFR3A, EGFR, EGLN3, EGR3, EHD3, EID2B, EIF2S1, EIF4A2, EIF4E2, EIF4EBP2, EIF4G2, EIF4G3,
EIF4H, EIF5, EIF5A2, EIF5B, ELAVL2, ELK3, ELK4, ELMO1, ELOA, ELOVL6, EMC10, EMCN, EML1, EMSY, ENAH, ENC1, ENO1, ENO2, ENPP5, ENSA, ENTPD4, ENTPD5, ENTPD7, EP300, EPAS1,
EPDR1, EPHA4, EPHA7, EPHB4, EPM2AIP1, EPRS1, EPS15L1, ERAP1, ERBB3, ERBIN, ERC1, EREG, ERGIC2, ERH, ERLIN2, ERO1A, ESR1, ESYT1, ETF1, ETNK1, ETS1, ETV1, EXOSC3, EXTL3, EYA4,
EZH1, EZH2, F11R, F2R, F2RL1, F3, FADS1, FAF2, FAM107A, FAM107B, FAM110B, FAM117A, FAM13A, FAM13B, FAM168A, FAM169A, FAM199X, FAM219B, FAM222B, FAM3A, FAM3C, FAM53B, FAM8A1, FAM91A1, FAS,
FASTK, FASTKD2, FASTKD3, FAT4, FBH1, FBLIM1, FBLN1, FBN1, FBN2, FBXL3, FBXL5, FBXO10, FBXO21, FBXO28, FBXO31, FBXO9, FBXW11, FBXW2, FCF1, FCHO2, FCHSD2, FCMR, FCRLA, FECH, FEM1B,
FEM1C, FERMT2, FEZ2, FGA, FGD4, FGFR1, FHIP2A, FHIP2B, FICD, FIGNL1, FITM2, FJX1, FKBP14, FKBP1A, FKTN, FLOT2, FLRT2, FMNL2, FMNL3, FMR1, FN1, FN3KRP, FNBP1L, FNBP4, FNDC3A,
FNDC3B, FOLR1, FOSL1, FOXA1, FOXC1, FOXD1, FOXF1, FOXF2, FOXG1, FOXJ2, FOXJ3, FOXK1, FOXK2, FOXN3, FOXO1, FOXP1, FOXP4, FOXQ1, FOXRED2, FRAT2, FRMD4A, FRMD6, FRS2, FRYL, FSTL1,
FUBP1, FUCA2, FURIN, FXR1, FYCO1, FYRD1, FZD2, FZD3, FZD4, FZD5, FZD6, FZD7, G2E3, G3BP1, GAB1, GABPB1, GABRA4, GAK, GALNT2, GALNT4, GAN, GAP43, GARS1, GATA3, GATA6,
GATAD1, GATD1, GBF1, GBP3, GCA, GCC2, GCNT2, GCNT4, GDF11, GEMIN4, GEN1, GGT7, GID4, GIGYF1, GIMAP8, GINM1, GINS1, GINS4, GIPC2, GIT2, GJA1, GK, GK5, GKAP1, GLCE,
GLO1, GLRX, GMDS, GMEB1, GMFB, GNA12, GNAI1, GNAQ, GNAS, GNB1, GNB4, GNB5, GNG12, GNL3L, GNPDA2, GNPTAB, GNS, GOLGA1, GOLGB1, GOLM1, GOLM2, GOLPH3, GOLPH3L, GOSR1, GOSR2,
GPAM, GPATCH2, GPATCH2L, GPBP1, GPCPD1, GPD2, GPN3, GPR107, GPR137B, GPR137C, GPR157, GPR176, GPR37, GPR63, GRAMD1A, GRB10, GRB2, GRHL2, GRIN2A, GRK3, GTPBP10, GTPBP2, GUCY1A1, GULP1, GXYLT1,
H2AZ2, H3C2, H6PD, HABP4, HACD3, HAPSTR1, HAUS2, HAUS8, HBP1, HCCS, HCLS1, HDAC3, HDGF, HEATR5A, HECA, HECTD2, HEG1, HELZ, HELZ2, HERC1, HIC2, HIF1A, HIF1AN, HIP1R, HIPK1,
HIPK3, HK1, HK2, HMBOX1, HMGA1, HMGA2, HMGB1, HMGB3, HMGN4, HMOX1, HNRNPH2, HNRNPL, HNRNPU, HNRNPUL2-BSCL2, HOOK3, HOXB3, HOXD13, HP1BP3, HSD17B7, HSPA8, HSPB6, HTD2, HTR2A, HTRA2, HYCC1,
HYCC2, ICMT, IDH1, IDS, IFIT5, IFNAR1, IFNAR2, IFNGR1, IFRD2, IGF1R, IGF2BP1, IGFBP3, IGFBP5, IGFBP7, IGSF3, IKBIP, IKBKB, IL17RD, IL1RAP, IL6ST, ING3, INHBA, INHBE, INIP, INO80D,
INPP5F, INPPL1, INSIG2, INTS5, INTS6, IP6K1, IPCEF1, IPMK, IPO5, IPO7, IPO8, IQCK, IQGAP1, IQGAP2, IQSEC1, IQSEC2, IRF1, IRF2BP2, IRF4, IRF9, IRX3, ISCU, ITCH, ITFG1, ITGA2,
ITGA4, ITGB1, ITGB8, ITM2C, ITPKB, ITPR2, ITPRID2, ITPRIP, ITPRIPL2, JADE1, JAK1, JAM3, JARID2, JCAD, JMY, JOSD1, JPT1, JRK, JRKL, JUNB, KANK2, KAT6A, KATNAL1, KAZN, KBTBD2,
KBTBD8, KCMF1, KCNE4, KCNJ10, KCNJ8, KCNK1, KCTD12, KCTD20, KDELR2, KDM2A, KDM5A, KDM5B, KDM6B, KHDRBS1, KHNYN, KIAA0232, KIAA0513, KIAA0930, KIAA1143, KIAA1191, KIAA1958, KIF11, KIF13A, KIF14, KIF1A,
KIF1B, KIF20A, KIF23, KIF3B, KIF3C, KIF5A, KIF5B, KIF5C, KIRREL1, KLC1, KLF10, KLF11, KLF3, KLF9, KLHDC10, KLHL12, KLHL15, KLHL2, KLHL20, KLHL21, KLHL23, KLHL24, KLHL28, KLHL36, KLHL8,
KMT2B, KMT2C, KMT2D, KMT2E, KMT5B, KPNA1, KPNA2, KPNA3, KRABD5, KRT10, KTI12, KTN1, L1CAM, L2HGDH, LAGE3, LAMC1, LAMP1, LAMP2, LAMP3, LAMTOR1, LAMTOR5, LANCL2, LAPTM4A, LAPTM4B, LARP1,
LARP1B, LARP4B, LASP1, LATS2, LBH, LBR, LCLAT1, LCOR, LCP1, LDLR, LDLRAD3, LDLRAD4, LDLRAP1, LEPROT, LEPROTL1, LHFPL2, LHFPL6, LHX4, LIF, LIMA1, LIMCH1, LIMD1, LIMK1, LIMS1, LIN28B,
LIN7B, LIN7C, LINGO1, LIPT1, LITAF, LIX1L, LMAN1, LMBR1, LMNB1, LONP2, LONRF2, LPGAT1, LPXN, LRCH1, LRIG1, LRP1, LRP2, LRP8, LRPAP1, LRRC20, LRRC57, LRRC58, LRRTM2, LSM11, LSM12,
LSS, LTBP2, LTV1, LUC7L3, LUZP1, LXN, LYPD6, LYRM2, LYSMD1, LYSMD3, LZIC, M6PR, MACF1, MACIR, MACROH2A2, MAF, MAF1, MAFG, MAGEF1, MAK16, MAL2, MAML2, MAN1A2, MAN1C1, MANBA,
MAP1LC3B, MAP3K1, MAP3K12, MAP3K14, MAP3K2, MAP3K20, MAP3K3, MAP3K5, MAP3K7, MAP3K9, MAP4K3, MAP7, MAP9, MAPK1, MAPK1IP1L, MAPK4, MAPK8, MAPK8IP2, MAPK9, MAPRE1, MAPRE2, MAPRE3, MARCHF6, MARCHF7, MARCHF8,
MARCKS, MARK1, MARS1, MAST2, MASTL, MAT2A, MAT2B, MATCAP2, MBD2, MBD3, MBNL1, MBNL2, MBNL3, MBP, MBTPS1, MBTPS2, MCC, MCF2L, MCFD2, MCL1, MCM3, MDFIC, MDM4, MEAK7, MECP2,
MED12L, MED13, MED13L, MED17, MED23, MED7, MEF2D, MEGF9, METAP1, METTL14, METTL4, MEX3C, MEX3D, MFAP3L, MFF, MFN1, MFN2, MFSD8, MGAT4A, MGRN1, MGST1, MICU3, MID1, MIDEAS, MIDN,
MIER1, MIER2, MIER3, MIGA1, MIMS1, MINDY2, MINK1, MIOS, MIS12, MKI67, MKLN1, MKNK2, MKRN1, MLLT1, MLLT10, MLLT11, MLXIP, MME, MMP2, MMP3, MMRN2, MN1, MOB1B, MOB3A, MORF4L1,
MORF4L2, MOSPD2, MPDZ, MPHOSPH8, MPZL2, MRE11, MRGBP, MRI1, MRPL17, MRPL19, MRPL24, MRPL43, MRPS10, MRPS16, MRPS25, MRTFB, MSANTD4, MSI2, MSL1, MSL2, MSMO1, MSTO1, MTCL2, MTERF4, MTF1,
MTFMT, MTHFD1L, MTHFD2, MTMR12, MTMR2, MTMR3, MTMR9, MTPAP, MTPN, MVK, MXI1, MYADM, MYCBP, MYCL, MYCN, MYL12A, MYLIP, MYNN, MYO19, MYO1E, MYO5A, MYO5C, MYO9A, MZT1, N4BP2,
NAA30, NAA40, NAA50, NABP1, NACC2, NAGK, NAMPT, NAP1L5, NAPA, NAPEPLD, NAV2, NBEA, NBEAL1, NBEAL2, NBL1, NCAPD2, NCEH1, NCK2, NCKAP1, NCKAP5, NCOA1, NCOA3, NCOA5, NCOA7, NCR3LG1,
NDEL1, NDRG4, NEBL, NECTIN4, NEDD4, NEDD4L, NEDD9, NEK6, NEK8, NEMP1, NETO2, NEU3, NFAT5, NFATC2IP, NFE2L1, NFE2L2, NFIA, NFIB, NFIC, NHLRC3, NHSL3, NIBAN1, NIBAN2, NID1, NIN,
NIPA1, NIPAL1, NKIRAS1, NKIRAS2, NKTR, NKX3-1, NLK, NMD3, NOL4L, NOTCH2, NPAS2, NPAT, NPC1, NPEPL1, NPHP3, NPLOC4, NPM1, NPNT, NPTN, NPTX1, NPY1R, NR2C1, NR2C2, NR3C1, NR4A2,
NR4A3, NR5A2, NRARP, NRAS, NRBF2, NRBP1, NRIP1, NSD1, NSD2, NT5DC3, NT5E, NTM, NTN4, NUAK1, NUBP1, NUCB1, NUCKS1, NUDT3, NUFIP2, NUP107, NUP160, NUP205, NUP210, NUP214, NUP43,
NUP50, NUP58, NUP62, NUP98, NUS1, NUSAP1, NXF1, NXPE3, OAS2, OCIAD1, OCRL, OGA, OIP5, OLA1, OLIG1, ONECUT2, OPALIN, ORAI1, ORMDL3, OSBP, OSBP2, OSBPL10, OSBPL11, OSBPL8, OSTM1,
OTUD1, OTUD3, OTUD4, OTULIN, OTX1, OXA1L, OXR1, OXSR1, P2RX4, P4HA3, PABIR2, PABPC4L, PACS1, PAFAH1B1, PAFAH1B2, PAG1, PAICS, PAK6, PALLD, PAM, PAN3, PANK1, PANK2, PANK3, PANX1,
PAPOLA, PAPOLG, PAQR5, PARD6B, PARP12, PARP14, PATL1, PAWR, PAX6, PBK, PBRM1, PBX3, PBXIP1, PCBP2, PCDHA1, PCDHA10, PCDHA11, PCDHA12, PCDHA13, PCDHA2, PCDHA3, PCDHA4, PCDHA5, PCDHA6, PCDHA7,
PCDHA8, PCDHA9, PCDHAC1, PCDHAC2, PCID2, PCMTD1, PCNP, PCNX1, PDCD10, PDCD1LG2, PDCD6-AHRR, PDE3B, PDE4A, PDE4DIP, PDE7A, PDF, PDGFB, PDGFC, PDGFRA, PDHX, PDIA3, PDK3, PDK4, PDLIM5, PDPN,
PDPR, PDRG1, PDS5A, PDZD11, PEAK1, PECAM1, PEG10, PELI1, PELO, PERP, PEX19, PEX5, PEX5L, PFKFB3, PFKP, PFN2, PGAP1, PGM2L1, PGP, PHACTR2, PHACTR4, PHAF1, PHC3, PHF1, PHF23,
PHF6, PHIP, PHLDB2, PHLPP2, PHTF2, PHYHIPL, PIAS2, PIGK, PIGM, PIGY, PIK3C2A, PIK3R1, PIKFYVE, PIP4K2A, PIP4K2C, PITPNA, PITX1, PKD1, PKD2, PKIA, PKMYT1, PKN2, PKNOX1, PLAG1, PLAGL2,
PLAU, PLCB1, PLCXD3, PLEKHA1, PLEKHA3, PLEKHA8, PLEKHB1, PLEKHB2, PLEKHO2, PLK3, PLPP1, PLPP3, PLS1, PLSCR3, PLSCR4, PLXDC2, PLXNA1, PLXNA2, PLXND1, PMAIP1, PMP22, PNKD, PNMA8A, PNP, POC1B-GALNT4,
POFUT1, POGK, POGLUT3, POLD3, POLE3, POLQ, POLR2F, POLR3G, POLR3K, POMT2, PON2, POU2F1, POU3F2, PPARA, PPARD, PPIB, PPM1A, PPM1E, PPM1G, PPM1L, PPP1CB, PPP1CC, PPP1R12A, PPP1R12B, PPP1R15B,
PPP1R21, PPP1R26, PPP1R3B, PPP1R9A, PPP2CA, PPP2R2A, PPP2R3A, PPP3CA, PPP3CB, PPP3R1, PPP4R1, PPP6C, PPP6R1, PPP6R2, PPP6R3, PPT1, PRCC, PRCP, PRDM2, PREX1, PREX2, PRICKLE2, PRKAA1, PRKAB2, PRKACA,
PRKACB, PRKAG2, PRKAR1A, PRKAR2B, PRKCH, PRKDC, PRKX, PRMT2IP, PRNP, PROSER3, PROX1, PRP4K, PRPF4, PRPF40A, PRR14L, PRR15, PRRG1, PRRG4, PRRT3, PRRX1, PRUNE2, PRXL2A, PRXL2C, PSAT1, PSD,
PSD3, PSME3, PSME3IP1, PSMG2, PTAR1, PTBP1, PTBP3, PTEN, PTGER4, PTGES3, PTGFRN, PTK2, PTK2B, PTP4A1, PTP4A2, PTPDC1, PTPN1, PTPN12, PTPN2, PTPN3, PTPN4, PTPRB, PTPRD, PTPRF, PTPRN2,
PTPRT, PUDP, PUM2, PURA, PURB, PVR, PXDN, PXK, PXYLP1, PYURF, QKI, QNG1, QSOX2, R3HDM1, RAB10, RAB11A, RAB11FIP1, RAB11FIP4, RAB11FIP5, RAB12, RAB18, RAB1A, RAB21, RAB22A, RAB23,
RAB31, RAB35, RAB3B, RAB4A, RAB5B, RAB5C, RAB8B, RABEP1, RABGAP1, RAD1, RAD17, RAD21, RAD23B, RAD51AP1, RAF1, RAI14, RALA, RAMAC, RAN, RANBP2, RAP1B, RAP2A, RAP2B, RAP2C, RAPGEF1,
RAPGEF2, RAPGEF5, RASA1, RASA2, RASD1, RASGEF1A, RASGRF2, RASL11B, RASSF5, RB1, RB1CC1, RBBP7, RBBP9, RBFOX2, RBL1, RBL2, RBM12, RBM12B, RBM15B, RBM20, RBM34, RBM38, RBPMS, RBSN, RC3H1,
RC3H2, RCAN3, RCCD1, RCE1, RCOR1, RECK, REEP3, REEP5, RELL1, RERE, REST, RETREG3, REV3L, REXO1, RFC3, RFFL, RFK, RGL1, RGMB, RGS2, RGS4, RGS5, RHEBL1, RHOA, RHOC,
RHOF, RHOT1, RICTOR, RIMS1, RIT1, RLIM, RMDN3, RMND1, RMND5A, RNASE4, RNASEH2B, RNASEL, RND3, RNF128, RNF141, RNF145, RNF149, RNF150, RNF19A, RNF215, RNF216, RNF217, RNF24, RNF34, RNF38,
RNF4, RNF6, RNH1, RNMT, RNPC3, RNPS1, ROCK2, RORA, RORC, RP2, RPA2, RPIA, RPL15, RPL17-C18orf32, RPL22, RPL27A, RPN1, RPP14, RPRD2, RPS10-NUDT3, RPS27A, RPS6KA2, RPS6KA4, RPS6KA5, RRAGD,
RRAS2, RRM2, RRN3, RRP15, RSBN1, RSF1, RSL1D1, RSL24D1, RSRC2, RSRP1, RSU1, RTCA, RTF2, RTN2, RUFY1, RUFY2, RUNDC1, RUNX1, RUNX3, RYBP, S100A11, S100A16, S100A4, S1PR1, S1PR3,
SACS, SAFB2, SALL1, SAMD10, SAMD12, SAMD8, SAMD9L, SAMTOR, SAP30BP, SAR1A, SAR1B, SARAF, SASH1, SASH3, SATB2, SCAF8, SCAMP1, SCAMP2, SCAMP5, SCARA5, SCARB2, SCCPDH, SCD, SCML1, SCML2,
SCYL2, SDC1, SDC2, SDCBP, SDE2, SDHAF2, SEC11A, SEC14L1, SEC16A, SEC22C, SEC23A, SEC23IP, SEC62, SELENOI, SEMA4B, SEMA4C, SEMA6A, SEMA7A, SENP1, SENP5, SEPTIN11, SEPTIN2, SEPTIN7, SEPTIN8, SEPTIN9,
SERBP1, SERINC1, SERP1, SERPINE1, SERPING1, SERTAD2, SERTM1, SESN2, SESN3, SET, SETD2, SETD5, SETD7, SF3A1, SFMBT1, SFRP1, SFXN2, SFXN5, SGK3, SGMS1, SGMS2, SGPL1, SGTB, SH2B3, SH3BGRL2,
SH3BP4, SH3BP5, SH3D19, SH3GL3, SH3GLB1, SH3PXD2A, SHANK2, SHCBP1, SHE, SHMT2, SHOC2, SHPK, SHTN1, SIK1, SIK2, SIK3, SIKE1, SIN3B, SIRPA, SIRT3, SKI, SKIL, SLAIN2, SLC10A7, SLC11A2,
SLC12A2, SLC12A7, SLC16A10, SLC16A6, SLC16A9, SLC17A5, SLC17A7, SLC22A23, SLC23A2, SLC24A3, SLC25A13, SLC25A27, SLC25A36, SLC25A43, SLC25A44, SLC29A2, SLC2A13, SLC2A3, SLC2A4, SLC2A4RG, SLC30A1, SLC30A10, SLC30A7, SLC31A1, SLC33A1,
SLC35A5, SLC35F1, SLC35F5, SLC36A1, SLC38A1, SLC38A2, SLC39A10, SLC39A14, SLC39A6, SLC39A9, SLC40A1, SLC41A1, SLC43A3, SLC45A4, SLC46A3, SLC48A1, SLC4A7, SLC50A1, SLC5A3, SLC60A2, SLC67A2, SLC6A8, SLC71A1, SLC7A11, SLC7A2,
SLC7A5, SLC7A6, SLC8A1, SLC9A2, SLC9A6, SLC9D1, SLF2, SLITRK5, SLK, SLMAP, SLTM, SMAD2, SMAD3, SMAD4, SMAD5, SMAD6, SMAD7, SMARCA5, SMARCC1, SMARCD2, SMC1A, SMG1, SMG7, SMIM14, SMOC1,
SMOC2, SMURF1, SNAP23, SNAPC3, SNRK, SNRPD1, SNRPN, SNTB2, SNX11, SNX16, SNX17, SNX25, SNX30, SNX8, SNX9, SOBP, SOCS4, SOCS6, SOCS7, SOD2, SORT1, SOS1, SOWAHC, SOX12, SOX4,
SOX7, SP4, SPAG9, SPARC, SPART, SPATA7, SPATS2, SPECC1L, SPIN4, SPOPL, SPRED1, SPRING1, SPRY4, SPTAN1, SPTBN1, SPTLC1, SPTLC2, SPTY2D1, SQSTM1, SRCIN1, SRD5A1, SREBF1, SREK1, SRFBP1, SRGAP1,
SRPK1, SRSF1, SRSF10, SRSF11, SRSF12, SRSF2, SRSF6, SRXN1, SS18L1, SSH1, SSH2, SSR1, SSR2, SSU72, SSX2IP, ST3GAL1, ST3GAL2, ST6GAL1, ST6GALNAC3, STAM2, STARD10, STARD3NL, STARD4, STAT1, STAT3,
STC1, STC2, STK10, STK11, STK17B, STK24, STK35, STK38, STMN1, STOM, STRADB, STRN, STRN3, STT3B, STX16, STX16-NPEPL1, STX6, STXBP5, STYX, SUCO, SUDS3, SUGP2, SULF2, SUMF1, SURF4,
SUSD6, SV2A, SVIL, SYAP1, SYBU, SYK, SYNCRIP, SYNE2, SYNGR3, SYNJ2BP, SYNM, SYNPO2, SYT16, SYT17, TACC1, TADA2B, TAF4B, TAF5L, TAF6, TAF7, TAGAP, TANC1, TANC2, TANK, TAOK1,
TAOK2, TAOK3, TARBP1, TATDN2, TAX1BP1, TBC1D15, TBC1D17, TBC1D2, TBC1D20, TBC1D24, TBC1D8, TBC1D9, TBCEL, TBL1X, TBL1XR1, TBX19, TBX3, TCF3, TCF4, TCF7L1, TCF7L2, TEAD1, TEDC2, TEK, TENT5A,
TENT5B, TENT5C, TERF2IP, TES, TET1, TET3, TFAM, TFPI, TFPI2, TGFB1I1, TGFBI, TGFBR1, TGFBR2, TGFBR3, TGFBRAP1, TGIF2, TGOLN2, THAP1, THBD, THEM4, THRA, THRB, THSD4, THUMPD1, TIA1,
TIGAR, TIMM10, TIMM10B, TIMM17A, TIMMDC1, TIMP2, TIMP3, TIPARP, TIPRL, TJP1, TLCD3A, TLCD4, TLE1, TLE4, TLN2, TM2D2, TMBIM6, TMCC1, TMED5, TMED8, TMEM100, TMEM106B, TMEM123, TMEM127, TMEM131L,
TMEM138, TMEM167A, TMEM168, TMEM185B, TMEM242, TMEM243, TMEM245, TMEM25, TMEM255A, TMEM256-PLSCR3, TMEM267, TMEM50B, TMEM64, TMEM68, TMEM70, TMEM9B, TMF1, TMOD2, TMPO, TMT1A, TMX3, TNFAIP1, TNFAIP3, TNFRSF10B, TNFRSF10D,
TNFRSF1B, TNFRSF21, TNFSF11, TNKS2, TNPO1, TNRC6A, TNRC6B, TNRC6C, TNS3, TOLLIP, TOMM20, TOPORS, TP53, TP53INP1, TPM1, TPM3, TPM4, TPRG1L, TRAM1, TRAM2, TRAPPC10, TRAPPC14, TRAPPC3, TRIB3, TRIM13,
TRIM22, TRIM3, TRIM33, TRIM36, TRIM37, TRIM71, TRIM8, TRIOBP, TRIP10, TRIP11, TRNP1, TRPM7, TRPS1, TRRAP, TSC1, TSC22D1, TSC22D2, TSC22D3, TSG101, TSHZ3, TSKU, TSLIG2, TSPAN12, TSPAN13, TSPAN14,
TSPAN9, TSPYL1, TSR1, TTC9, TTL, TTLL5, TTPAL, TUBD1, TUSC2, TVP23B, TVP23C, TWF1, TXLNA, TXN, TXNDC12, TXNDC5, TXNIP, U2SURP, UBA52, UBC, UBE2B, UBE2D1, UBE2D3, UBE2E2, UBE2Q2,
UBE2V2, UBE2W, UBE2Z, UBE3A, UBE3C, UBE4A, UBL4A, UBN2, UBQLN1, UBQLN4, UBR1, UBR3, UBR5, UBTF, UBXN2A, UBXN4, UBXN7, UEVLD, UGCG, UGDH, UGP2, UHMK1, UHRF2, ULK1, UNC93B1,
UNG, UNK, UNKL, UPF3B, URGCP, URI1, USF3, USP12, USP16, USP21, USP24, USP25, USP28, USP3, USP30, USP31, USP32, USP33, USP34, USP42, USP46, USP54, UTP11, UTP23, UTRN,
VAMP7, VANGL1, VASH1, VAV3, VCL, VCPKMT, VDAC1, VEGFA, VEZF1, VGLL3, VHL, VKORC1L1, VLDLR, VMA12, VMA21, VPS13C, VPS13D, VPS26A, VPS29, VRK1, VTA1, WAC, WASF2, WASF3, WDFY2,
WDFY3, WDR1, WDR26, WDR33, WDR36, WDR37, WDR43, WDR82, WEE1, WFS1, WIPF2, WIZ, WNK1, WNK3, WNT5A, WWP2, XBP1, XIAP, XPNPEP3, XRCC2, XRCC6, XRN1, XRRA1, YAF2, YAP1,
YES1, YME1L1, YOD1, YPEL2, YTHDC1, YTHDF1, YTHDF3, YWHAB, YWHAQ, YWHAZ, YY1, ZBTB14, ZBTB18, ZBTB20, ZBTB33, ZBTB34, ZBTB37, ZBTB4, ZBTB41, ZBTB43, ZBTB47, ZBTB5, ZBTB7A, ZBTB8A, ZC3H12C,
ZC3H14, ZC3H6, ZC3H7B, ZCCHC14, ZCCHC2, ZDHHC1, ZDHHC17, ZDHHC20, ZDHHC21, ZDHHC9, ZFAND3, ZFHX3, ZFHX4, ZFP1, ZFP36L1, ZFP36L2, ZFP82, ZFP91, ZFPM2, ZFYVE16, ZFYVE21, ZFYVE26, ZFYVE9, ZHX2, ZIC5,
ZKSCAN5, ZKSCAN8, ZMIZ1, ZMPSTE24, ZMYND11, ZMYND8, ZNF106, ZNF107, ZNF12, ZNF134, ZNF148, ZNF18, ZNF180, ZNF2, ZNF200, ZNF202, ZNF207, ZNF217, ZNF236, ZNF239, ZNF260, ZNF264, ZNF282, ZNF292, ZNF3,
ZNF318, ZNF320, ZNF337, ZNF354B, ZNF367, ZNF383, ZNF385A, ZNF417, ZNF444, ZNF468, ZNF473, ZNF483, ZNF484, ZNF496, ZNF503, ZNF512B, ZNF516, ZNF554, ZNF566, ZNF587, ZNF597, ZNF614, ZNF621, ZNF624, ZNF625,
ZNF627, ZNF638, ZNF652, ZNF680, ZNF681, ZNF695, ZNF697, ZNF70, ZNF704, ZNF714, ZNF717, ZNF724, ZNF770, ZNF776, ZNF789, ZNF791, ZNF800, ZNF805, ZNF823, ZNF827, ZNFX1, ZNRF2, ZRANB1, ZSCAN25, ZWINT,
ZXDA, ZXDB, ZYG11B, ZZZ3
